# ureter

Organism: Homo sapiens
Source: TISSUES (Jensen lab), knowledge channel; confidence from 1 to 5
Aspect: BrendaTissueOBO

The tube that carries urine from the kidney to the bladder.

Genes annotated directly (3):
- UPK3A (uroplakin 3A): confidence 4, UniProtKB-RC
- UPK2 (uroplakin 2): confidence 4, UniProtKB-RC
- UPK1A (uroplakin 1A): confidence 4, UniProtKB-RC

Identifier: BTO:0001409
Parent terms: part of urinary tract; part of urinary system
